Organism: Drosophila melanogaster
Source: Alliance of Genome Resources curated wild-type expression

Genes expressed here (1):
- dpr10 (defective proboscis extension response 10): (embryonic stage 17, in situ reporter) PMID:30714906; (embryonic stage 16, in situ reporter) PMID:30714906

Further genes annotated to more specific terms (4):
bon, htl, org-1, slou

Structure: A2-7 ventral transverse muscle 1
The only ventral transverse muscle of embryonic/larval abdominal segments 2-7 (this muscle is absent from abdominal segment 1).
Identifier: FBbt:00058458
Synonyms: A2-7 VT1
Parent terms: is a A1-7 transverse muscle; is a ventral transverse muscle 1; is a TN innervated muscle of A1-7; part of larval abdominal segment A2-7
Child terms with annotated genes: muscle cell of A2-7 ventral transverse muscle 1 (4); abdominal 2 ventral transverse muscle 1 (2); abdominal 7 ventral transverse muscle 1 (2)
